# AMP salvage

Organism: Nakaseomyces glabratus CBS 138
Source: Gene Ontology annotations
Aspect: biological process
Evidence codes: IEA electronic annotation

The chemical reactions and pathways resulting in the formation of adenosine monophosphate (AMP) from derivatives of it (either adenine, ADP or adenosine 3',5'-bisphosphate) without de novo synthesis.

Genes annotated directly (1):
- APT1 (adenine phosphoribosyltransferase APT1): acts upstream of or within, IEA

Identifier: GO:0044209
Synonyms: adenosine monophosphate salvage; AMP biosynthetic process via salvage pathway
Parent terms: is a AMP biosynthetic process; is a purine ribonucleotide salvage
